Organism: Homo sapiens
Source: TFLink, small- and large-scale evidence (part 1 of 3)

Targets (7868):
A4GALT, AAAS, AACS, AAK1, AAMDC, AAMP, AAR2, AARS1, AARS2, AARSD1, AASDH, AATF, ABCA2, ABCA3, ABCA5, ABCA6, ABCA8, ABCB10, ABCB8, ABCB9, ABCC1, ABCC10, ABCC4, ABCC5, ABCD1,
ABCD2, ABCD3, ABCD4, ABCE1, ABCF1, ABCF2, ABCF3, ABHD11, ABHD12, ABHD13, ABHD14A-ACY1, ABHD14B, ABHD15, ABHD16A, ABHD17B, ABHD18, ABHD3, ABI1, ABITRAM, ABL1, ABRAXAS2, ABT1, ABTB1, ACAA1, ACAA2,
ACACA, ACAD10, ACAD11, ACAD9, ACADM, ACADSB, ACAP1, ACAP3, ACAT1, ACAT2, ACBD3, ACBD4, ACBD5, ACBD6, ACCS, ACD, ACER3, ACHE, ACIN1, ACKR2, ACKR3, ACLY, ACO2, ACOT13, ACOT2,
ACOT7, ACOT8, ACOX1, ACOX3, ACP1, ACP2, ACP3, ACP5, ACSL3, ACSL4, ACSL6, ACSM3, ACSM4, ACSS1, ACSS2, ACTB, ACTL6A, ACTMAP, ACTN2, ACTN3, ACTR1A, ACTR1B, ACTR2, ACTR3, ACTR3B,
ACTR3C, ACTR8, ACTRT3, ACVR1, ACVR1B, ACVR2A, ACVR2B, ACVRL1, ACY1, ACY3, ACYP1, ACYP2, ADA2, ADAM10, ADAM15, ADAM17, ADAM19, ADAM8, ADAMTS14, ADAMTS3, ADAMTS4, ADAMTS6, ADAMTSL4, ADAMTSL5, ADAP1,
ADAP2, ADAR, ADARB1, ADAT1, ADAT2, ADAT3, ADCK1, ADCY3, ADCY7, ADD2, ADD3, ADGRA3, ADGRB2, ADGRD1, ADGRE5, ADGRF3, ADGRG1, ADGRG3, ADGRG7, ADGRL1, ADGRV1, ADH5, ADHFE1, ADI1, ADIPOR1,
ADIRF, ADK, ADM, ADNP, ADNP2, ADO, ADPGK, ADPRHL1, ADRM1, ADSL, ADSS1, AEBP2, AEN, AFDN, AFF1, AFF3, AFF4, AFG1L, AFG2A, AFG2B, AFG3L2, AFMID, AFTPH, AGA, AGAP3,
AGBL3, AGFG2, AGL, AGMAT, AGO1, AGO2, AGO3, AGO4, AGPAT1, AGPAT3, AGPAT4, AGPAT5, AGPS, AGRN, AGTPBP1, AHCTF1, AHCYL1, AHCYL2, AHDC1, AHI1, AHNAK, AHNAK2, AHSA1, AHSA2P, AIDA,
AIFM1, AIFM2, AIG1, AIMP1, AIP, AIRIM, AJUBA, AK3, AKAP1, AKAP10, AKAP11, AKAP3, AKAP9, AKIP1, AKIRIN1, AKIRIN2, AKR1A1, AKR1B15, AKR1D1, AKR7A2, AKT1, AKT2, AKTIP, ALAD, ALDH16A1,
ALDH1A1, ALDH1B1, ALDH3A2, ALDH4A1, ALDH5A1, ALDH6A1, ALDH9A1, ALDOA, ALG10B, ALG13, ALG14, ALG2, ALG3, ALG5, ALG8, ALG9, ALKAL2, ALKBH1, ALKBH2, ALKBH3, ALKBH5, ALKBH7, ALKBH8, ALMS1, ALOX12,
ALOX5AP, ALOXE3, ALPK1, ALPL, ALS2, AMBRA1, AMD1, AMDHD1, AMHR2, AMIGO2, AMMECR1L, AMN1, AMPD3, ANAPC1, ANAPC10, ANAPC13, ANAPC15, ANAPC16, ANAPC2, ANAPC5, ANAPC7, ANG, ANGEL1, ANGEL2, ANGPTL4,
ANGPTL6, ANK2, ANKHD1, ANKHD1-EIF4EBP3, ANKIB1, ANKLE2, ANKMY2, ANKRA2, ANKRD11, ANKRD12, ANKRD13A, ANKRD13C, ANKRD13C-DT, ANKRD13D, ANKRD16, ANKRD17, ANKRD23, ANKRD24, ANKRD28, ANKRD34A, ANKRD36, ANKRD36B, ANKRD37, ANKRD39, ANKRD40,
ANKRD42, ANKRD45, ANKRD46, ANKRD49, ANKRD50, ANKRD52, ANKRD53, ANKRD54, ANKRD9, ANKS1A, ANKS3, ANLN, ANO10, ANO6, ANO8, ANP32A, ANP32B, ANP32E, ANPEP, ANTKMT, ANTXR1, ANTXR2, ANXA1, ANXA11, ANXA2,
ANXA2R, ANXA4, ANXA5, ANXA6, AOC1, AOPEP, AP1AR, AP1B1, AP1G1, AP1G2, AP1M1, AP1S1, AP1S2, AP1S3, AP2A1, AP2B1, AP3B1, AP3B2, AP3D1, AP3M1, AP3M2, AP3S1, AP3S2, AP4B1, AP4M1,
AP5M1, AP5S1, AP5Z1, APAF1, APBA3, APBB2, APBB3, APC, APC2, APEH, APEX1, APH1A, APH1B, API5, APIP, APLNR, APLP2, APMAP, APOBEC3D, APOBEC3F, APOBEC3G, APOBR, APOC2, APOD, APOE,
APOLD1, APOM, APOO, APOOL, APPBP2, APPL1, APPL2, APRT, APTX, AQP10, AQP6, AQP8, AQR, ARAF, ARAP1, ARAP3, ARB2A, AREG, AREL1, ARF4, ARF5, ARF6, ARFGAP2, ARFGAP3, ARFGEF1,
ARFGEF2, ARFIP1, ARFIP2, ARG2, ARGLU1, ARHGAP1, ARHGAP11B, ARHGAP12, ARHGAP18, ARHGAP21, ARHGAP30, ARHGAP42, ARHGAP45, ARHGAP5, ARHGAP6, ARHGDIA, ARHGDIB, ARHGEF1, ARHGEF11, ARHGEF12, ARHGEF17, ARHGEF19, ARHGEF2, ARHGEF3, ARHGEF37,
ARHGEF7, ARID1A, ARID1B, ARID2, ARID3A, ARID3B, ARID4A, ARID4B, ARID5B, ARIH1, ARIH2, ARK2N, ARL1, ARL11, ARL14EP, ARL14EPL, ARL15, ARL2, ARL2-SNX15, ARL2BP, ARL3, ARL4A, ARL4D, ARL5A, ARL5B,
ARL6IP1, ARL6IP5, ARL6IP6, ARL8B, ARMC1, ARMC10, ARMC12, ARMC6, ARMC8, ARMC9, ARMCX3, ARMCX5, ARMCX6, ARMH3, ARNT, ARPC1A, ARPC2, ARPC3, ARPC4, ARPC4-TTLL3, ARPC5, ARPC5L, ARPP19, ARRB1, ARRB2,
ARRDC2, ARRDC3, ARRDC4, ARSA, ARSK, ART4, ARV1, ASAH1, ASAP2, ASAP3, ASB1, ASB3, ASB6, ASB7, ASCC1, ASCC3, ASF1A, ASF1B, ASH1L, ASH2L, ASIC1, ASIC4, ASMTL, ASNS, ASPH,
ASPM, ASPSCR1, ASTN2, ASXL1, ASXL2, ATAD2, ATAD2B, ATAD3A, ATAD3B, ATAD3C, ATAD5, ATF1, ATF2, ATF4, ATF6, ATF6B, ATF7, ATF7-NPFF, ATF7IP, ATG10, ATG101, ATG12, ATG16L1, ATG16L2, ATG2B,
ATG3, ATG4A, ATG4C, ATG4D, ATG5, ATG9A, ATL2, ATL3, ATM, ATN1, ATOSB, ATOX1, ATP10D, ATP11B, ATP13A4, ATP1B3, ATP23, ATP2A2, ATP2A3, ATP2B1, ATP2B4, ATP2C1, ATP5F1B, ATP5F1D, ATP5MC1,
ATP5MC2, ATP5ME, ATP5MF, ATP5MF-PTCD1, ATP5MG, ATP5MK, ATP5PD, ATP5PF, ATP6AP1, ATP6AP1L, ATP6V0A1, ATP6V0A2, ATP6V0D1, ATP6V0E2, ATP6V1A, ATP6V1B2, ATP6V1C1, ATP6V1D, ATP6V1E1, ATP6V1E2, ATP6V1F, ATP6V1G2-DDX39B, ATP7A, ATP7B, ATP8A1,
ATP8A2, ATP8B2, ATP8B3, ATP8B4, ATP9B, ATPSCKMT, ATR, ATRAID, ATRX, ATXN1L, ATXN2, ATXN2L, ATXN3, ATXN7L3, ATXN7L3B, AUNIP, AUP1, AURKA, AURKAIP1, AURKB, AVL9, AVPR2, AXDND1, AXL, AZI2,
AZIN1, AZU1, B2M, B3GALNT2, B3GALT4, B3GALT6, B3GAT3, B3GNT2, B3GNT3, B3GNT5, B3GNT8, B4GALNT1, B4GALT1, B4GALT2, B4GALT3, B4GALT4, B4GALT7, B4GAT1, B9D1, BAD, BAG1, BAG2, BAG3, BAG4, BAG6,
BAHCC1, BAHD1, BAIAP2, BAK1, BANF1, BAP1, BAP18, BARD1, BATF, BATF2, BAZ1B, BAZ2A, BBC3, BBIP1, BBLN, BBS10, BBS12, BBS4, BBS7, BBX, BCAP29, BCAP31, BCAR3, BCAS2, BCAT1,
BCAT2, BCCIP, BCHE, BCKDHA, BCKDK, BCL10, BCL11A, BCL2, BCL2L1, BCL2L12, BCL2L13, BCL2L2, BCL3, BCL6, BCL6B, BCL7B, BCL7C, BCL9, BCL9L, BCLAF1, BCO2, BCORL1, BCR, BDP1, BECN1,
BEND3, BEND6, BEST1, BEST3, BET1, BET1L, BFAR, BFSP1, BHLHE40, BICD2, BICRA, BICRAL, BIRC2, BIRC3, BIRC6, BIVM, BIVM-ERCC5, BKGD, BLK, BLM, BLOC1S1, BLOC1S2, BLOC1S3, BLOC1S5, BLOC1S5-TXNDC5,
BLOC1S6, BLTP2, BLTP3A, BLVRA, BMF, BMI1, BMP2K, BMPR1A, BMPR2, BMS1, BNIP1, BNIP2, BNIP3, BOD1, BOD1L1, BOLA1, BOLA3, BOP1, BORCS5, BORCS6, BORCS7, BORCS7-ASMT, BORCS8, BPGM, BPHL,
BPNT1, BPTF, BRAF, BRAP, BRAT1, BRCA1, BRCA2, BRCC3, BRD10, BRD2, BRD3, BRD3OS, BRD7, BRD8, BRD9, BRF1, BRF2, BRI3BP, BRIX1, BRK1, BRMS1, BROX, BRPF1, BRSK1, BRWD1,
BRWD3, BSDC1, BSG, BSND, BST2, BTAF1, BTBD1, BTBD10, BTBD19, BTBD2, BTBD6, BTBD7, BTBD8, BTBD9, BTF3, BTF3L4, BTG1, BTG2, BTK, BTN2A2, BTN3A1, BTN3A2, BTRC, BUB1, BUB1B,
BUD13, BUD23, BYSL, BZW1, BZW2, C10orf71, C11orf21, C11orf24, C11orf65, C11orf68, C11orf71, C11orf96, C11orf98, C12orf42, C12orf43, C12orf57, C14orf119, C14orf93, C15orf40, C15orf61, C16orf95, C17orf107, C17orf58, C17orf75, C18orf21,
C18orf32, C18orf54, C19orf12, C19orf25, C19orf38, C19orf44, C19orf47, C19orf48P, C19orf84, C19orf85, C1D, C1GALT1C1, C1orf116, C1orf122, C1orf174, C1orf232, C1orf50, C1orf52, C1orf56, C1orf74, C1QBP, C1QL4, C1QTNF6, C1RL, C20orf203,
C21orf58, C22orf46P, C2CD2, C2CD2L, C2CD3, C2CD5, C2orf42, C2orf68, C2orf69, C2orf76, C2orf92, C3, C3AR1, C3orf38, C3orf80, C3orf86P, C4orf33, C4orf46, C5orf15, C5orf34, C5orf47, C6orf120, C6orf136, C6orf47, C6orf52,
C6orf62, C7orf25, C8G, C8orf33, C8orf44, C8orf82, C8orf88, C9, C9orf40, C9orf43, C9orf72, CA11, CA13, CA14, CA2, CA8, CAAP1, CAB39, CAB39L, CABIN1, CABLES2, CACNA1F, CACNB2, CACUL1, CACYBP,
CAD, CADM4, CAGE1, CALCRL, CALM1, CALM2, CALM3, CALR, CALR3, CALU, CALY, CAMK1D, CAMK2D, CAMK2N1, CAMKK2, CAMKMT, CAMLG, CAMSAP2, CAMTA1, CAMTA2, CAND1, CANX, CAP1, CAPN1, CAPN2,
CAPN7, CAPNS1, CAPRIN2, CAPS2, CAPZA1, CAPZB, CARD19, CARD8, CARF, CARHSP1, CARM1, CARMIL2, CARS1, CARS2, CASC3, CASKIN2, CASP10, CASP2, CASP3, CASP7, CASP8, CASP9, CASS4, CAST, CAT,
CATSPERD, CATSPERG, CAVIN2, CBARP, CBFA2T2, CBFA2T3, CBFB, CBL, CBLB, CBLL1, CBLN3, CBR4, CBX2, CBX3, CBX4, CBX5, CBX6, CBX8, CBY1, CCAR1, CCAR2, CCDC106, CCDC107, CCDC116, CCDC121,
CCDC124, CCDC125, CCDC126, CCDC134, CCDC137, CCDC138, CCDC142, CCDC148, CCDC15, CCDC159, CCDC163, CCDC167, CCDC169, CCDC171, CCDC174, CCDC18, CCDC187, CCDC191, CCDC194, CCDC22, CCDC25, CCDC28A-AS1, CCDC28B, CCDC3, CCDC38,
CCDC43, CCDC47, CCDC50, CCDC57, CCDC59, CCDC6, CCDC61, CCDC66, CCDC69, CCDC71L, CCDC74A, CCDC77, CCDC8, CCDC82, CCDC83, CCDC85B, CCDC86, CCDC88A, CCDC88B, CCDC88C, CCDC90B, CCDC91, CCDC97, CCER1, CCL25,
CCL27, CCL4, CCL4L1, CCM2, CCN1, CCNA2, CCNB1IP1, CCNB2, CCNC, CCND2, CCND3, CCNE1, CCNE2, CCNG1, CCNG2, CCNH, CCNI, CCNI2, CCNJL, CCNK, CCNL1, CCNL2, CCNT1, CCNT2, CCNY,
CCNYL1, CCP110, CCPG1, CCR1, CCRL2, CCSAP, CCSER2, CCT2, CCT4, CCT5, CCT6A, CCT6B, CD164, CD19, CD22, CD226, CD274, CD276, CD2AP, CD2BP2, CD300A, CD300LG, CD320, CD37, CD38,
CD3D, CD3G, CD52, CD53, CD55, CD58, CD59, CD63, CD68, CD69, CD70, CD81, CD83, CD99L2, CDA, CDADC1, CDAN1, CDC123, CDC14A, CDC14B, CDC16, CDC20, CDC23, CDC25C, CDC26,
CDC27, CDC37, CDC37L1, CDC40, CDC42BPA, CDC42BPG, CDC42EP3, CDC42EP4, CDC42SE1, CDC42SE2, CDC45, CDC50A, CDC5L, CDC7, CDC73, CDCA2, CDCA3, CDCA4, CDCA5, CDCA7, CDCA7L, CDCA8, CDH17, CDH24, CDHR2,
CDHR3, CDIN1, CDIP1, CDIPT, CDK1, CDK11A, CDK11B, CDK12, CDK13, CDK14, CDK16, CDK17, CDK19, CDK2, CDK4, CDK5, CDK5RAP1, CDK5RAP2, CDK6, CDK7, CDK9, CDKAL1, CDKL3, CDKN1B, CDKN1C,
CDKN2A, CDKN2AIP, CDKN2C, CDKN3, CDNF, CDON, CDPF1, CDS1, CDS2, CDT1, CDV3, CEACAM18, CEACAM19, CEACAM5, CEACAM7, CEBPE, CEBPZOS, CELF3, CELSR2, CELSR3, CENATAC, CENPA, CENPBD1P, CENPC, CENPE,
CENPF, CENPH, CENPI, CENPK, CENPL, CENPM, CENPN, CENPO, CENPP, CENPQ, CENPS, CENPT, CENPU, CENPW, CEP120, CEP126, CEP135, CEP15, CEP152, CEP162, CEP170, CEP192, CEP290, CEP295, CEP350,
CEP43, CEP44, CEP57, CEP57L1, CEP63, CEP68, CEP83, CEP85, CEP85L, CEP95, CEPT1, CERCAM, CERS2, CERS5, CERT1, CES2, CES3, CETN3, CFAP107, CFAP20, CFAP210, CFAP221, CFAP251, CFAP298, CFAP298-TCP10L,
CFAP36, CFAP410, CFAP418, CFAP58, CFAP68, CFAP69, CFAP96, CFAP97, CFDP1, CFLAR, CGAS, CGB1, CGGBP1, CHAC2, CHAF1A, CHAMP1, CHCHD1, CHCHD10, CHCHD2, CHCHD4, CHCHD5, CHCHD7, CHCT1, CHD1, CHD1L,
CHD2, CHD3, CHD4, CHD6, CHD8, CHD9, CHEK2, CHI3L2, CHIC1, CHIC2, CHIT1, CHLSN, CHM, CHML, CHMP1B, CHMP2A, CHMP2B, CHMP3, CHMP4A, CHMP4B, CHMP4C, CHMP5, CHMP7, CHP1, CHP2,
CHPF, CHPT1, CHRAC1, CHRNA5, CHST12, CHST2, CHTF8, CHTOP, CHUK, CIAO2A, CIAO2B, CIAO3, CIART, CIC, CIITA, CILK1, CILP, CIMAP1B, CIMAP1C, CIMIP5, CIP2A, CIPC, CIRBP, CIRSR, CISD1,
CISD2, CISD3, CISH, CITED1, CITED2, CITED4, CIZ1, CKAP2, CKAP2L, CKAP5, CKLF, CKLF-CMTM1, CKS1B, CKS2, CLASP1, CLASP2, CLASRP, CLBA1, CLCC1, CLCF1, CLCN2, CLCN3, CLCN6, CLCN7, CLDN15,
CLDN23, CLDN4, CLDND1, CLEC16A, CLEC2D, CLHC1, CLIC1, CLIC2, CLIC4, CLINT1, CLIP1, CLIP2, CLK1, CLK3, CLN3, CLN6, CLN8, CLNS1A, CLOCK, CLP1, CLPB, CLPP, CLPX, CLSTN3, CLTA,
CLTC, CLTCL1, CLUH, CLYBL, CMBL, CMC1, CMC2, CMC4, CMPK1, CMPK2, CMSS1, CMTM3, CMTR1, CNBD2, CNBP, CNDP2, CNEP1R1, CNIH3, CNKSR3, CNN1, CNN2, CNNM2, CNNM3, CNNM4, CNOT1,
CNOT10, CNOT11, CNOT12, CNOT2, CNOT3, CNOT4, CNOT6, CNOT6L, CNOT7, CNOT8, CNOT9, CNPPD1, CNPY2, CNPY3, CNPY4, CNR1, CNST, CNTRL, CNTROB, COA1, COA5, COA6, COG2, COG3, COG4,
COG5, COG8, COIL, COL12A1, COL4A5, COL4A6, COL6A1, COL6A5, COL8A2, COL9A2, COLGALT1, COLGALT2, COMMD1, COMMD10, COMMD2, COMMD3, COMMD3-BMI1, COMMD4, COMMD5, COMMD6, COMMD7, COMMD9, COMTD1, COP1, COPA,
COPB1, COPB2, COPE, COPG1, COPS2, COPS3, COPS6, COPS7A, COPS7B, COPS8, COPZ1, COQ10A, COQ10B, COQ2, COQ3, COQ4, COQ5, COQ7, COQ8B, CORO1A, CORO1B, CORO1C, CORO2A, CORO7, COTL1,
COX11, COX15, COX16, COX18, COX20, COX5A, COX5B, COX7C, COX8A, COXFA4, COXFA4L2, CP, CPAP, CPEB2, CPEB3, CPEB4, CPED1, CPLANE2, CPLX1, CPN2, CPNE1, CPNE7, CPOX, CPPED1, CPQ,
CPS1, CPSF1, CPSF2, CPSF3, CPSF6, CPSF7, CPT2, CPXM1, CR1L, CRABP2, CRACR2B, CRADD, CRAMP1, CRAT, CRBN, CREB1, CREB3, CREB3L2, CREB3L3, CREB3L4, CREB5, CREBL2, CREBRF, CREG1, CRELD1,
CREM, CRIP1, CRIPT, CRK, CRKL, CRLF2, CRLF3, CRLS1, CROT, CRPPA, CRTC1, CRY1, CRY2, CRYBB1, CRYL1, CRYZ, CS, CSAD, CSE1L, CSF1, CSF3R, CSK, CSKMT, CSNK1A1, CSNK1D,
CSNK1E, CSNK1G1, CSNK1G2, CSNK1G3, CSNK2A1, CSNK2A2, CSNK2B, CSPP1, CSRNP1, CSTB, CSTF1, CSTF2, CSTF2T, CSTF3, CSTPP1, CTBP2, CTBS, CTC1, CTCF, CTCFL, CTDNEP1, CTDP1, CTDSP1, CTDSP2, CTDSPL2,
CTF1, CTH, CTHRC1, CTNNAL1, CTNNB1, CTNNBIP1, CTNND1, CTNS, CTPS2, CTR9, CTSA, CTSC, CTSS, CTSZ, CTTN, CTTNBP2, CTU1, CUEDC2, CUL1, CUL2, CUL3, CUL4A, CUL7, CUL9, CUTA,
CUX1, CWC22, CWC25, CWC27, CWF19L1, CXCL2, CXCL3, CXorf38, CXorf58, CXXC1, CXXC4, CYB561, CYB561A3, CYB561D1, CYB5B, CYB5D1, CYB5D2, CYB5R1, CYB5R4, CYBA, CYBC1, CYBRD1, CYCS, CYP20A1, CYP26A1,
CYP2R1, CYP4V2, CYP51A1, CYREN, CYS1, CYSRT1, CYTH1, CYTH2, CZIB, DAAM1, DAB1, DACT1, DACT3, DAGLB, DALRD3, DAND5, DAO, DAP, DAP3, DAPK1, DARS1, DARS2, DAXX, DAZAP1, DAZAP2,
DBF4, DBF4B, DBI, DBN1, DBNL, DBP, DBT, DCAF1, DCAF11, DCAF12, DCAF13, DCAF17, DCAF4, DCAF5, DCAF6, DCAF7, DCAF8, DCBLD2, DCHS1, DCLRE1A, DCLRE1B, DCLRE1C, DCP1A, DCP1B, DCP2,
DCPH1, DCPS, DCTD, DCTN1, DCTN2, DCTN6, DCTPP1, DCUN1D2, DCUN1D3, DCUN1D4, DCUN1D5, DDA1, DDAH1, DDAH2, DDB1, DDHD2, DDIT3, DDIT4, DDN, DDOST, DDR1, DDX10, DDX11, DDX18, DDX19A,
DDX19B, DDX21, DDX23, DDX24, DDX27, DDX28, DDX31, DDX39A, DDX39B, DDX3X, DDX41, DDX42, DDX46, DDX47, DDX49, DDX5, DDX50, DDX51, DDX54, DDX55, DDX59, DDX6, DECR1, DEDD, DEK,
DELE1, DENND2B, DENND2D, DENND3, DENND4A, DENND4B, DENND4C, DENND5A, DENND6B, DEPDC1B, DEPDC4, DEPDC5, DEPP1, DERL1, DERL2, DERPC, DESI1, DET1, DEUP1, DFFA, DGCR2, DGCR8, DGKA, DGKD, DGKH,
DGKI, DGKQ, DGUOK, DHDDS, DHDH, DHFR2, DHODH, DHPS, DHRS1, DHRS11, DHRS12, DHRS13, DHRS3, DHRSX, DHX15, DHX16, DHX29, DHX30, DHX33, DHX34, DHX35, DHX36, DHX40, DHX8, DHX9,
DIAPH1, DIAPH3, DIDO1, DIMT1, DIO1, DIP2A, DIP2B, DIPK1A, DIPK1B, DIPK2A, DIRAS1, DIS3, DIS3L, DIXDC1, DKC1, DKKL1, DLAT, DLD, DLEC1, DLG1, DLG2, DLG4, DLGAP5, DLK2, DLL1,
DLL3, DLL4, DLST, DLX1, DLX2, DMAC2, DMAC2L, DMAP1, DMC1, DMGDH, DMPK, DMRTC2, DMTF1, DMWD, DMXL2, DNA2, DNAAF1, DNAAF10, DNAAF11, DNAAF19, DNAAF3, DNAAF5, DNAAF6, DNAH2, DNAI3,
DNAI4, DNAI7, DNAJA2, DNAJA3, DNAJB1, DNAJB11, DNAJB12, DNAJB14, DNAJB2, DNAJB4, DNAJB6, DNAJB9, DNAJC10, DNAJC12, DNAJC16, DNAJC18, DNAJC19, DNAJC2, DNAJC21, DNAJC24, DNAJC25, DNAJC25-GNG10, DNAJC27, DNAJC28, DNAJC3,
DNAJC30, DNAL1, DNASE2, DNHD1, DNM1, DNMT1, DNMT3A, DNMT3B, DNTTIP1, DOCK11, DOCK7, DOCK8, DOK1, DOK2, DOK4, DOLK, DONSON, DOP1A, DOT1L, DPAGT1, DPCD, DPF1, DPF2, DPH3, DPH5,
DPH6, DPH7, DPM2, DPM3, DPP3, DPP8, DPP9, DPY19L1, DPY19L3, DPY19L4, DPY30, DPYD, DPYSL3, DQX1, DR1, DRAM1, DRAM2, DRAP1, DRAXIN, DRC10, DRC11L, DRC12, DRC2, DRC8, DRC9,
DRG2, DROSHA, DSC2, DSCC1, DSCR4, DSCR8, DSE, DSN1, DST, DSTYK, DTL, DTWD1, DTWD2, DTX4, DUS2, DUS3L, DUS4L, DUSP1, DUSP10, DUSP11, DUSP12, DUSP13B, DUSP14, DUSP16, DUSP19,
DUSP22, DUT, DUXB, DVL3, DXO, DYM, DYNC1LI1, DYNC2H1, DYNC2I2, DYNLL1, DYNLL2, DYNLRB1, DYNLRB2, DYNLT1, DYNLT2, DYNLT2B, DYNLT4, DYRK1A, DYRK2, DYRK3, DYRK4, DYSF, DZIP3, E2F1, E2F2,
E2F3, E2F5, E2F6, E2F7, E4F1, EAPP, EBAG9, EBF1, EBI3, ECD, ECE1, ECE2, ECH1, ECHDC1, ECHDC2, ECHS1, ECI1, ECI2, ECM1, ECSIT, ECT2, EDC3, EDC4, EDEM1, EDEM3,
EDF1, EEA1, EED, EEF1A1, EEF1AKMT2, EEF1AKMT4, EEF1AKMT4-ECE2, EEF1B2, EEF1E1, EEF1E1-BLOC1S5, EEF1G, EEF2, EEF2K, EEIG1, EEIG2, EFCAB10, EFCAB11, EFCAB13, EFCAB14, EFCAB7, EFHB, EFHC1, EFHC2, EFHD1, EFL1,
EFNA3, EFNA4, EFTUD2, EGF, EGFL7, EGLN2, EGLN3, EGR1, EGR3, EHBP1, EHBP1L1, EHD1, EHD2, EHF, EHHADH, EHMT1, EHMT2, EI24, EID1, EID2, EIF1, EIF1AD, EIF1B, EIF2A, EIF2AK2,
EIF2AK3, EIF2B1, EIF2B2, EIF2B3, EIF2B4, EIF2B5, EIF2D, EIF2S1, EIF2S2, EIF2S3, EIF3A, EIF3B, EIF3F, EIF3G, EIF3H, EIF3J, EIF3L, EIF3M, EIF4A2, EIF4B, EIF4EBP2, EIF4ENIF1, EIF4G1, EIF4G2, EIF4H,
EIF5, EIF5A, EIF5A2, EIF5B, EIF6, EIPR1, ELAC1, ELAC2, ELAPOR1, ELAPOR2, ELAVL1, ELAVL3, ELF1, ELF2, ELK3, ELK4, ELL, ELL2, ELL3, ELMO1, ELOB, ELOF1, ELOVL1, ELOVL5, ELOVL6,
ELP1, ELP5, ELP6, EMC1, EMC10, EMC2, EMC3, EMC4, EMC6, EMC7, EMC9, EMD, EME1, EME2, EMID1, EML2, EML3, EML5, EMP3, EMSY, EN1, ENC1, ENDOG, ENKUR, ENO1,
ENO3, ENOPH1, ENPP3, ENSA, ENTHD1, ENTPD6, ENTPD7, ENY2, EOGT, EOLA1, EOLA2, EP300, EP400, EPB41, EPB41L5, EPB42, EPC1, EPC2, EPDR1, EPG5, EPHA2, EPHB1, EPHB4, EPHB6, EPHX1,
EPHX2, EPM2A, EPM2AIP1, EPN1, EPOP, EPOR, EPRS1, EPS15, EPS8, ERAL1, ERAP1, ERAP2, ERBB2, ERBIN, ERC1, ERCC1, ERCC2, ERCC4, ERCC5, ERCC6, EREG, ERF, ERFL, ERGIC1, ERH,
ERI1, ERI2, ERICH6, ERLEC1, ERLIN2, ERMAP, ERMARD, ERO1A, ERO1B, ERP29, ERRFI1, ERV3-1, ERVK3-1, ESAM, ESCO1, ESD, ESF1, ESPL1, ESPNL, ESR2, ESRRA, ESS2, ESYT1, ESYT2, ETAA1,
ETF1, ETFA, ETFB, ETFDH, ETFRF1, ETNK1, ETS2, ETV1, ETV4, ETV6, EVI2B, EVI5, EVI5L, EVL, EWSR1, EXD1, EXD2, EXD3, EXO1, EXOC1L, EXOC2, EXOC3L1, EXOC3L4, EXOC5, EXOSC2,
EXOSC3, EXOSC4, EXOSC6, EXOSC7, EXOSC8, EXOSC9, EXPH5, EXT2, EYA3, EZH2, EZR, F11R, F2RL3, F8, FAABTP, FAAH2, FAAP20, FADS1, FADS2, FADS3, FAF1, FAF2, FAH, FAHD1, FAHD2A,
FAM110A, FAM111A, FAM114A2, FAM117A, FAM117B, FAM124B, FAM131A, FAM133B, FAM135A, FAM13A, FAM13B, FAM149B1, FAM161B, FAM162A, FAM162B, FAM167A, FAM168A, FAM168B, FAM174A, FAM174B, FAM174C, FAM181B, FAM187A, FAM193A, FAM193B,
FAM199X, FAM20B, FAM216A, FAM220A, FAM221B, FAM222B, FAM227A, FAM227B, FAM228B, FAM229B, FAM234A, FAM241A, FAM3A, FAM3C, FAM53C, FAM76B, FAM89A, FAM89B, FAM8A1, FAM91A1, FAN1, FANCA, FANCB, FANCC, FANCD2,
FANCG, FANCL, FANCM, FARS2, FARSA, FASTK, FASTKD1, FASTKD3, FASTKD4, FASTKD5, FAU, FAXDC2, FBL, FBLN2, FBRS, FBXL12, FBXL13, FBXL14, FBXL17, FBXL18, FBXL19, FBXL20, FBXL3, FBXL5, FBXL9P,
FBXO11, FBXO17, FBXO22, FBXO24, FBXO25, FBXO27, FBXO28, FBXO30, FBXO31, FBXO33, FBXO34, FBXO36, FBXO38, FBXO4, FBXO42, FBXO45, FBXO46, FBXO5, FBXO6, FBXO8, FBXW2, FBXW5, FBXW7, FBXW8, FBXW9,
FCF1, FCGR2A, FCGRT, FCHO1, FCHO2, FCHSD2, FCMR, FCRL2, FCRLB, FCSK, FDFT1, FDX1, FDXACB1, FDXR, FECH, FEM1A, FEM1B, FEM1C, FEN1, FER, FERMT3, FERRY3, FEV, FGD3, FGD4,
FGD6, FGF11, FGF18, FGF2, FGF22, FGF5, FGF7, FGFR1OP2, FGFR4, FGFRL1, FH, FHIP1B, FHIP2B, FHIT, FHOD1, FIBP, FICD, FIG4, FILIP1, FIMP1, FIP1L1, FIRRM, FIS1, FITM2, FKBP14,
FKBP15, FKBP1B, FKBP2, FKBP3, FKBP4, FKBP5, FKBP7, FKBP8, FKBPL, FKRP, FKSG62, FLAD1, FLCN, FLNB, FLNC, FLOT1, FLT3LG, FLVCR1, FMC1, FMO4, FMO5, FN1, FN3K, FNBP1L, FNBP4,
FNDC3B, FNDC5, FNDC8, FNIP1, FNIP2, FNTA, FNTB, FOLR3, FOS, FOSB, FOSL1, FOSL2, FOXA1, FOXA2, FOXA3, FOXD1, FOXH1, FOXJ2, FOXJ3, FOXK2, FOXL1, FOXL2NB, FOXM1, FOXN2, FOXO3,
FOXO4, FOXP1, FOXP4, FOXRED1, FOXS1, FRA10AC1, FRAT1, FRAT2, FRRS1, FRS2, FRS3, FSAF1, FSBP, FSD1L, FSD2, FSIP1, FST, FTCDNL1, FTH1, FTL, FUBP1, FUBP3, FUCA1, FUCA2, FUNDC1,
FUNDC2, FUOM, FUS, FUT4, FXR2, FXYD5, FXYD6, FXYD7, FYB1, FYCO1, FYN, FYRD1, FZD1, FZD2, FZD4, FZD7, FZD9, FZR1, G0S2, G2E3, G3BP2, G6PC3, GAB3, GABARAP, GABARAPL1,
GABARAPL2, GABPA, GABPB1, GABPB2, GABRG2, GADD45A, GADD45B, GADD45GIP1, GAK, GAL3ST4, GALC, GALE, GALK1, GALK2, GALM, GALNT10, GALNT11, GALNT4, GALNT5, GALNT7, GALR2, GANC, GAPDH, GAPDHS, GAPVD1,
GAR1, GAREM2, GARIN1B, GARIN5A, GARNL3, GARRE1, GARS1, GART, GAS2, GAS2L1, GATA1, GATA2, GATA5, GATAD1, GATAD2A, GATAD2B, GATC, GATM, GBA1, GBF1, GCA, GCAT, GCC1, GCDH, GCH1,
GCHFR, GCLC, GCLM, GCN1, GCSH, GDAP1, GDAP2, GDF11, GDF15, GDF5, GDF9, GDPD4, GDPGP1, GEMIN5, GEMIN6, GEMIN7, GEMIN8, GEN1, GET4, GFI1, GFI1B, GFM1, GFM2, GFPT1, GFY,
GGA1, GGA2, GGA3, GGACT, GGCX, GGH, GGN, GGNBP2, GGPS1, GGT1, GGT7, GHDC, GHITM, GHRHR, GHRL, GID8, GIGYF1, GIMD1, GIN1, GINM1, GINS1, GINS3, GIPC1, GIPC2, GIPR,
GIT2, GJC2, GK, GKAP1, GLA, GLB1, GLB1L, GLB1L3, GLCCI1, GLDC, GLE1, GLI1, GLIPR1L2, GLIS2, GLOD4, GLRX, GLRX5, GLS, GLT8D2, GLUD1, GLYCTK, GLYR1, GM2A, GMCL1, GMDS,
GMEB1, GMEB2, GMFB, GMFG, GMNN, GMPPA, GMPPB, GMPR, GMPR2, GMPS, GNA13, GNAI2, GNAI3, GNAQ, GNAS, GNAZ, GNB1L, GNB2, GNB4, GNB5, GNE, GNG2, GNG3, GNG5, GNG7,
GNL1, GNL2, GNL3, GNL3L, GNPAT, GNPDA1, GNPDA2, GNS, GOLGA2, GOLGA3, GOLGA5, GOLGA7, GOLIM4, GOLM2, GOLPH3, GOLPH3L, GON7, GORAB, GORASP1, GORASP2, GOSR1, GOSR2, GOT1, GOT2, GP1BB,
GP6, GPALPP1, GPAM, GPANK1, GPAT3, GPATCH11, GPATCH3, GPATCH4, GPATCH8, GPBP1, GPBP1L1, GPC6, GPCPD1, GPER1, GPKOW, GPLD1, GPN1, GPN2, GPN3, GPNMB, GPR108, GPR132, GPR137, GPR137C, GPR141,
GPR146, GPR148, GPR155, GPR156, GPR160, GPR162, GPR176, GPR180, GPR183, GPR19, GPR21, GPR3, GPR85, GPRC5B, GPS2, GPSM3, GPX5, GRB2, GRHPR, GRIK4, GRINA, GRIPAP1, GRK6, GRPEL2, GRSF1

Transcription factor: NBN (nibrin)
